# PC(14:0/20:4(8Z,11Z,14Z,17Z))

Organism: Homo sapiens
Source: Harmonizome dataset HMDB Metabolites of Enzymes
Set type: metabolite
Association: protein-metabolite associations by manual literature curation
Measurement: association by literature curation

Genes (77):
- LPCAT3 (lysophosphatidylcholine acyltransferase 3)
- PITPNM3 (PITPNM family member 3)
- PLA2G4C (phospholipase A2 group IVC)
- PCYT1B (phosphate cytidylyltransferase 1B, choline)
- PNPLA6 (patatin like domain 6, lysophospholipase)
- PLA2G12A (phospholipase A2 group XIIA)
- PLA2G15 (phospholipase A2 group XV)
- ATP9A (ATPase phospholipid transporting 9A)
- PITPNM1 (phosphatidylinositol transfer protein membrane associated 1)
- APOA5 (apolipoprotein A5)
- LCAT (lecithin-cholesterol acyltransferase)
- CHKA (choline kinase alpha)
- PLD6 (phospholipase D family member 6)
- PLA2G2E (phospholipase A2 group IIE)
- SGMS2 (sphingomyelin synthase 2)
- ATP8B2 (ATPase phospholipid transporting 8B2)
- PLB1 (phospholipase B1)
- ATP10B (ATPase phospholipid transporting 10B (putative))
- SCGB1A1 (secretoglobin family 1A member 1)
- PEBP4 (phosphatidylethanolamine binding protein 4)
- MOGAT2 (monoacylglycerol O-acyltransferase 2)
- LRAT (lecithin retinol acyltransferase)
- ATP11C (ATPase phospholipid transporting 11C (ATP11C blood group))
- PLSCR5 (phospholipid scramblase family member 5)
- ABCB4 (ATP binding cassette subfamily B member 4)
- LPCAT2 (lysophosphatidylcholine acyltransferase 2)
- BDH1 (3-hydroxybutyrate dehydrogenase 1)
- PLA2G4D (phospholipase A2 group IVD)
- PEBP1 (phosphatidylethanolamine binding protein 1)
- PLSCR1 (phospholipid scramblase 1)
- PLA2G4A (phospholipase A2 group IVA)
- PITPNB (phosphatidylinositol transfer protein beta)
- LYPLA2 (lysophospholipase 2)
- PITPNM2 (phosphatidylinositol transfer protein membrane associated 2)
- PLA2G2A (phospholipase A2 group IIA)
- LPCAT1 (lysophosphatidylcholine acyltransferase 1)
- CHPT1 (choline phosphotransferase 1)
- PLA2G5 (phospholipase A2 group V)
- ARFGAP1 (ARF GTPase activating protein 1)
- LYPLA1 (lysophospholipase 1)
- SGMS1 (sphingomyelin synthase 1)
- PLSCR4 (phospholipid scramblase 4)
- PLD3 (phospholipase D family member 3)
- PLA2G4F (phospholipase A2 group IVF)
- PLD4 (phospholipase D family member 4)
- PLA2G1B (phospholipase A2 group IB)
- PCYT1A (phosphate cytidylyltransferase 1A, choline)
- CEPT1 (choline/ethanolamine phosphotransferase 1)
- ATP8B4 (ATPase phospholipid transporting 8B4 (putative))
- PLA2G12B (phospholipase A2 group XIIB)
- PLD1 (phospholipase D1)
- PLSCR2 (phospholipid scramblase 2)
- ATP8B1 (ATPase phospholipid transporting 8B1)
- PLA2G2C (phospholipase A2 group IIC)
- PTDSS1 (phosphatidylserine synthase 1)
- PLSCR3 (phospholipid scramblase 3)
- PLA2G10 (phospholipase A2 group X)
- PLD2 (phospholipase D2)
- ATP10A (ATPase phospholipid transporting 10A (putative))
- ATP11B (ATPase phospholipid transporting 11B (putative))
- ATP8B3 (ATPase phospholipid transporting 8B3)
- PLA2G3 (phospholipase A2 group III)
- ATP11A (ATPase phospholipid transporting 11A)
- CLC (Charcot-Leyden crystal galectin)
- PCTP (phosphatidylcholine transfer protein)
- PLA2G2D (phospholipase A2 group IID)
- PITPNA (phosphatidylinositol transfer protein alpha)
- PLA2G4B (phospholipase A2 group IVB)
- PLA2G6 (phospholipase A2 group VI)
- PEMT (phosphatidylethanolamine N-methyltransferase)
- PLA2G2F (phospholipase A2 group IIF)
- PLTP (phospholipid transfer protein)
- PLA2G4E (phospholipase A2 group IVE)
- ATP10D (ATPase phospholipid transporting 10D (putative))
- ATP8A2 (ATPase phospholipid transporting 8A2)
- ATP8A1 (ATPase phospholipid transporting 8A1)
- PLCD3 (phospholipase C delta 3)

Link: http://www.hmdb.ca/metabolites/HMDB07884
